# regulation of protein neddylation

Organism: Sus scrofa
Source: Gene Ontology annotations
Aspect: biological process
Evidence codes: IEA electronic annotation

Any process that modulates the frequency, rate or extent of protein neddylation.

Genes annotated directly: involved in, IEA (5):
- DCUN1D2 (defective in cullin neddylation 1 domain containing 2)
- DCUN1D3 (defective in cullin neddylation 1 domain containing 3)
- DCUN1D5 (defective in cullin neddylation 1 domain containing 5)
- EPAS1 (endothelial PAS domain protein 1)
- HIF1A (hypoxia inducible factor 1 subunit alpha)

Further genes annotated to more specific terms (2):
- DCUN1D4 (defective in cullin neddylation 1 domain containing 4)
- MCCC1 (methylcrotonyl-CoA carboxylase subunit 1)

Identifier: GO:2000434
Synonyms: regulation of RUB1-protein conjugation
Parent terms: is a regulation of protein modification by small protein conjugation or removal
Regulates: regulates protein neddylation
Child terms with annotated genes: negative regulation of protein neddylation (1); positive regulation of protein neddylation (5)
